Disease: late-onset combined immunodeficiency due to ICOSL deficiency
Species: Homo sapiens
Database: GenCC gene-disease validity submissions
Identifier: MONDO:0979290

Genes (1):
- ICOSLG (inducible T cell costimulator ligand): supportive (autosomal recessive, Orphanet) PMID:30498080
